Organism: Rattus norvegicus
Source: Rat Genome Database disease ontology annotations
Evidence codes: ISO sequence orthology

Genes annotated directly (9):
- Ddx3x (DEAD-box helicase 3, X-linked): ISO from ClinVar PMID:22722829
- Dnmt3a (DNA methyltransferase 3 alpha): ISO from ClinVar PMID:27543768
- Gps2 (G protein pathway suppressor 2): ISO from ClinVar PMID:22820256
- Kdm6a (lysine demethylase 6A): ISO from ClinVar PMID:22722829
- Kmt2c (lysine methyltransferase 2C): ISO from ClinVar PMID:21163964
- Pten (phosphatase and tensin homolog): ISO from ClinVar PMID:10866302
- Smarca4 (SWI/SNF related BAF chromatin remodeling complex subunit ATPase 4): ISO from ClinVar PMID:27993330
- Tbr1 (T-box brain transcription factor 1): ISO from ClinVar PMID:26578866
- Zic1 (Zic family zinc finger 1): ISO from ClinVar PMID:27993330

Disease: medulloblastoma non-WNT/non-SHH group 4
A medulloblastoma non-WNT/non-SHH that is characterized as a molecular subtype by the absence of MYC amplifications and TP53 gene mutations, while chromosome 17 abnormalities may be present.
Identifier: DOID:0080708
Parent terms: is a medulloblastoma non-WNT/non-SHH
